# Crigler Najjar syndrome, type 2

Organism: Homo sapiens
Source: DisGeNET, all sources
Class: Disease or Syndrome

Score 0.3 or more (1):
UGT1A1

Score 0.1 to 0.3 (8):
UGT1A10, UGT1A8, UGT1A7, UGT1A6, UGT1A5, UGT1A9, UGT1A4, UGT1A3

UMLS: C2931132
